Organism: Homo sapiens
Source: DrugCentral

Targets (9):
- TMPRSS2 (transmembrane serine protease 2): inhibitor; pIC50 6; enzyme
- KLK1 (kallikrein 1): pIC50 5.83; enzyme
- HGFAC (HGF activator): pIC50 4.49; enzyme
- SLC47A2 (solute carrier family 47 member 2): pIC50 4.9; transporter
- F2 (coagulation factor II, thrombin): pIC50 4.5; enzyme
- HPN (hepsin): pIC50 7.54; enzyme
- PRSS1 (serine protease 1): inhibitor; mechanism of action; pIC50 7.3; enzyme
- SLC22A2 (solute carrier family 22 member 2): pIC50 4.78; transporter
- SLC47A1 (solute carrier family 47 member 1): pIC50 5.54; transporter

Compound: camostat
